Factor: MXD3 (MAX dimerization protein 3)
Organism: Homo sapiens
Source: GTRD 20.06 (part 4 of 4)
Method: at least one ChIP-seq meta-cluster of the factor in the promoter, -1000 to +100 bp from the transcription start site

Bound genes, continued:
ZNF670-ZNF695, GUSBP11, SLX4IP, OSBPL8, TGFBR3L, RSL24D1, CFDP1, AL691403.2, ZYX, DIS3, LINC01260, LRRC46, KDELR3, PPAN-P2RY11, AC009126.1, RASSF8, REXO2, FIRRE, RNFT2, NDUFB8, ARNT2-DT, ERRFI1, HADH, RASIP1, ZNF566-AS1,
ENSG00000264488, RNU6-354P, SMARCD1, CATSPERD, ACSS2, MARK3, ENSG00000280717, THUMPD2, ENSG00000278200, RPL32, ENSG00000254635, OAT, FNBP1, AL158835.2, ENSG00000236200, ZC3HC1, LINC01833, RHOG, LINC00667, MICU3, DBNL, CYCS, ARID1A, DENND5A, GPD2,
UBE3D, TRAPPC2L, CAP2, CMC4, ENSG00000262879, SPRY1, AFF4-DT, IL18R1, ARHGEF19, STOML1, CNTNAP5, CITED4, PNPLA6, ZNF318, PURB, TM7SF2, ENSG00000266202, ADPGK, PACC1, ATG7, SMPD2, MOCOS, PCNX4, PRMT2, VAT1,
UNC50, KCNK6, CCDC9B, LINC01411, RPUSD1, TLE1-DT, FAR2P1, MGST3, TRIQK, DNAJC18, CCDC34, HDIP1, EGR2, EPB41L4B, CAMSAP2, ASCC3, METTL23, CD37, SIX5, NFKBIL1, LSM10, EPS8L2, AL365295.1, TBC1D17, MPV17,
CRIP2, EEA1, IRF9, CYP26B1, CES5A, TMEM53, AKTIP, DLL1, PDS5A, LRCH3, CCDC92B, ENSG00000260519, VPS29, ESYT3, SETBP1-DT, AC053503.5, CKLF-CMTM1, IQGAP3, AC006483.2, RBL1, ARHGAP22, DNAH6, CEP83, SLC38A6, CUL5,
EME1, USP47, VRK3, KHK, EPHX1, TSC2, AC017100.1, BCDIN3D, FSIP1, LINC02851, AC016831.1, CEP57, LYPLA2, LRCH4, HMGB3, RIPK1, FAM81A, SH2D5, STAT4-AS1, PRR36, CCNQ, GUF1, CRYM, AC009133.2, ZNF514,
ANP32E, MIR5091, CRLS1, SMAD6, MRPL32, RBPJ, PGK1, SLC35H1, CCDC83, RPL24, NFYA, C12orf60, TRIP10, YWHAE, LOC124901405, TAF11, ZNF71, ENSG00000266865, ZNF862, ENSG00000274322, NACA, RNF26, ENSG00000235010, LINC01126, MRPL16,
GTF2E2, RMND1, STAG1, INTS3, XRCC5, CYB561D1, CHST12, STAT6, ENSG00000262660, LINC00471, TYK2, CNOT9, NUP153, ENSG00000224358, ZNF185, SUV39H2, SAXO5, MAP3K11, ENSG00000258253, GABARAP, MRPS14, CNP, C15orf61, DENND1B, TMEM91,
SUCLG2, ZMYND12, AC008686.1, BTG2, PEX12, KIF9, ENSG00000220412, ILF3-DT, ABCC5, SNAI3-AS1, MDM2, TOX3, RNVU1-22, ENSG00000229862, CHRNB4, AKIP1, LOC101927687, SPATA6, MAGI1-IT1, OLA1, SOX18, MBP, PELP1, ZDHHC21, DNAI4,
TTC38, GSPT1, RDH10, UBR7, ZBTB43, TIMM8A, PLCD1, PABIR1, NDUFAB1, MCM3, NAPEPLD, POLR2I, DCP2, ZRANB3, ADPRHL1, MRPL9, ENSG00000273184, MAL2, ENSG00000214900, LINC00933, LARS1, GPBP1, SPEN-AS1, RPS13, GNAT2,
MAPKAPK3, RPL31, DOCK7-DT, DPF1, LRAT, CPEB2, ACTR8, DERA, ACAD9, ENSG00000260735, SENP5, ACVR2B-AS1, AP002478.2, TMEM184B, PTEN, C1orf35, NAT1, SWSAP1, MTRR, ZFYVE27, ENSG00000245750, HSF1, TBC1D15, MED28-DT, STK32B,
UQCC3, AL162258.2, RNF38, EIF3J, RNF216, ENSG00000215067, NXPE3, H2AZ1, NOL9, PLPBP, MAP1LC3B, NADK2, ABCE1, CLOCK, EML2, PPIH, UBR4, DYNLRB1, RN7SL248P, AC142472.1, MYDGF, AC098850.2, KLHL2, EIF2B3, GAN,
H4C8, H3C12, USP10, SF1, ENSG00000250244, SAYSD1, IWS1, DCP1A, SMOC1, PET117, KLF3, CLTCL1, NSG2, HINT2, TBKBP1, TRIM26, PET100, LINC00941, DDIAS, PTOV1-AS1, ENSG00000281010, GALM, RIOX2, EEIG1, ENSG00000234685,
ISLR2, MAGOHB, EIF3B, B3GALNT2, SUGP1, CDK6, C5orf24, UBXN11, ENSG00000225727, PHF23, SLC35C1, PNPLA3, RAP1GAP, FASTKD5, MTCH2, FKBP7, USPL1, MDM4, IGF2BP2, ZNF593, PFKFB3, C1RL-AS1, ZBTB18, CEP170, TXNDC12,
LOC124900275, LONP1, RAP2B, WDR75, RPL36, ZSCAN2, PRKAB1, C8G, ENSG00000145075, BHLHE40, NUP50, NUDCD3, C8orf88, SOX13, CACNG6, FGD4, H3C9P, ENSG00000263627, RAB7A, SERPINE1, TPR, LTO1, AC006511.4, RAPGEFL1, SNX17,
HSD17B12, RPL17, ARSK, DNAJC10, RPN2, NUDT6, C1orf74, ATG2A, RHPN2, LYL1, ATP6V1C1, CALR3, ENSG00000273154, RECQL5, AIG1, SLC25A5, ENSG00000254929, CERT1, ENSG00000253669, BRAT1, ENSG00000283430, RAB7B, AL161785.3, ENSG00000176933, ALKBH2,
KANSL1-AS1, SP5, PABPC1, LINC01322, ENSG00000223745, PSMD9, DYRK1A, ELL, UEVLD, SLC38A9, MACC1, METAP1D, NOL7, SLC17A6, LINC01376, IL1RAP, SNIP1, MICOS13, UBFD1, ST3GAL4, ENSG00000256591, PIGH, TNRC6C, ARVCF, ZNF501,
ROCK1P1, RPL6, YWHAQ, THSD1, LAMTOR4, WDSUB1, RFNG, PTBP2, MBOAT7, GIGYF2, NDUFAF4, XRCC4, BMS1, EDC3, PRANCR, SRGAP3, FMR1, CREG2, SEC22C, AC110769.2, EPB41L5, LOC102723324, RPL23AP82, RAB1A, TMEM267,
OTUB1, DDB1, CASZ1, RAB11FIP4, STXBP3, AL358472.4, COPS6, AC114956.1, GPD1, SIRAL1, DNPEP-AS1, DAPK3, MIR4515, ESYT1, TMEM160, DOK6, SLC35E3, ELOVL2-AS1, UBE2W, RHNO1, STXBP5L, NCOA1, TRMT13, ALG3, RPP25L,
ADD3-AS1, ENSG00000258017, BRD8, ZNF391, SLC9B2, PPM1A, CFAP57, COPS9, ARHGEF39, CHMP1B, ZNF557, WASHC2A, KHDC4, LIN37, ENSG00000278050, WSB1, NT5C1A, TMEM11, QTRT2, ENSG00000255139, ENSG00000236021, KRT8, PYROXD2, SLC16A10, CENPW,
PARP10, MIR3143, EIF4A3, GNG7, DDX19A-DT, SGMS1, HIVEP1, AC005586.2, ZNF740, HOOK1, ENSG00000272931, VKORC1, BSN-DT, ARL5A, EMP1, ZBTB17, DNAJC7, MT2A, ZFR, LOC100996437, CLEC2D, SCYL1, DCAF11, ENSG00000255234, MCTS2,
KPNA3, ZC3H7B, NEURL3, AC012506.2, ZNF549, CIZ1, SPON2, RPP40, AHCTF1, PHKG2, N4BP2, ANO10, TULP4, ENSG00000260000, PSMC2, NGFR, CARS2, SYBU, NDST3, CMC2, EXTL1, CD59, ZDHHC13, STK11IP, ADCY9,
CCDC157, PLEKHH2, KLF5, GPS1, PDGFC, DEDD2, CHD4, MLLT10, IGFALS, LGALS3BP, DDX39B, LPGAT1, FUCA1, PTPRK, ZNF280A, AC138932.2, RABGAP1L-DT, FBXW9, SNX1, SMARCA1, CARD19, EXOC5, TLN2, ZCCHC24, SPNS1,
AC091965.1, ENSG00000236540, PATZ1, RNU6-8, B3GNT4, PTPRA, RBM18, CCDC167, NUDT3, FAXDC2, AC063948.1, CCHCR1, AC007663.3, ZNF623, AGTPBP1, ARID4B, OIP5-AS1, KBTBD11-OT1, MFSD8, ANAPC7, AC087752.3, BZW2, RNF149, ZSWIM9, DLL3,
AC091212.1, MRPS23, GTPBP1, LINC02482, TLE6, ANAPC13, NOXA1, ANKS6, LLPH, MACO1, CXXC5, WDR33, DUSP6, POLM, VPS26C, ZNF585A, SINHCAF, RAPGEF3, OSBP2, NUDT17, MYCN, SHF, BSCL2, SATB2, DIAPH1,
ENSG00000215158, ENSG00000258674, FLVCR1-DT, SIRT5, NOCT, WDR76, PGD, ELF2, GEMIN8, CABP1-DT, MAP4K1-AS1, CCDC25, SPIN4, YBEY, AC010319.3, ZNF440, AC012615.1, ENSG00000260526, CABLES2, FN1, FARSB, SNORA21, SPATS2L, PLEKHG5, DYNC2I1,
FRMD3, TRAPPC9, GPR37L1, INTS14, AMD1, MIR6853, GMNN, EPC1, ZBTB9, RPL27A, TSPAN12, AKAP9, H1-9P, DOP1B, AP3M2, LCP1, MRPS30-DT, KIF20B, AC243585.2, RNF167, TUBA1B, ENSG00000237436, SMIM20, DLG1, LUZP1,
AC069213.1, PPRC1, TGFBR1, SHTN1, AKAP3, LOC124904542, CFAP119, FABP5, SFN, PCTP, ZNF195, DNAJC3-DT, TBC1D25, TULP3, BZW1, CRYZL2P, ZNF107, COQ5, PTPRN, BCL10, BBS4, CYBRD1, PLEKHH1, PRMT5-DT, PRECSIT,
AC003101.2, USP40, HPCAL1, CZIB-DT, C2, TFG, AL133163.3, NEIL1, REXO5, SHOC2, RABL6, EME2, AC048341.2, ANKRD17, DOCK9, BMP1, CHRNA7, RAB39A, AC114401.1, AC055811.3, ZBTB14, ITGA7, PSMA2, HK2-DT, ENSG00000278077,
RNF213-AS1, CELF4, ENSG00000196295, FAIM, NIFKP4, HAUS8, MIR3928, STAP2, ENSG00000197099, NRP1, APBB2, UBL7-DT, AC084018.1, NAT14, TRAPPC13, NDUFB3, SNRPB, HIKESHI, GLIPR1L1, MAP4K1, FAM185A, LACTB2-AS1, PER2, ZNF468, TNS1,
DNTTIP2, PXT1, THAP1, SF3B3, TMEM216, ASTE1, BST2, PHGR1, EGLN2, RPL26L1-AS1, CGNL1, DHRS11, USHBP1, MAN1A1, LINC01124, DHCR7-DT, ETV4, AF129408.1, DDX1, SSTR3, ADAT3, IMPA1, HSD17B10, NEK1, ASH1L,
TLNRD1, VSIG10, ENSG00000270435, ZNF212, THOC3, RTCA, AXIN1, ST3GAL3, ENSG00000225978, RAD51, HDDC3, ENSG00000273537, MRPL18, ENSG00000256500, SNORD118, PLAA, BUD13-DT, RARRES2P9, DOCK6, C1orf116, RAB10, SLC7A6OS, SLC30A3, ZC3H6, ADGRE3,
ADRA1D, TOR1A, NARS1, MCL1, MAPK9-DT, AC092171.4, TKT, DNAJB4, TMEM9B, SEC14L5, ZNF23, BCCIP, ALDH9A1, CDT1, ANAPC2, ENSG00000244619, CEP19, TSC1, SLC27A1, ULK1, ARHGAP4, TBC1D16, SND1, EIF4E2, EFCAB7,
YWHAZ, PAXBP1, AL139035.1, BCRP8, CORO1B, DNAJB12, STX18, ARHGAP17, TOB2, CCDC57, UBAC1, LINC00957, USP34-DT, DHCR7, GJC3, TAMM41, EID1, BAP1, ENSG00000204055, PSMG2, PHOSPHO2, ENSG00000273432, ASB9, PRPF31, DBI,
FADS1, MATK, JMJD1C, POM121L2, DNER, ZNF460-AS1, WAPL-DT, DEDD, AL356488.2, RMRP, H2AJ, LSM1, SRRT, IPO11, FAM76B, COL9A3, SLC5A3, TMEM242, HSPA5, POLR3GL, TMEM126A, DCXR-DT, NUP85, TSR1, IRF5,
FAM86HP, TMEM138, ZNF10, ENSG00000245958, HAX1, TBP, FAM157A, DDX39B-AS1, MRPS18C, ALDH3A2, CWC22, LINC01144, CLDN23, TIPARP, ZNF439, LMO4, ANXA7, CHP1, TMEM60, HIST1H3B, DDX41, ENSG00000238132, LNPK, SLC66A3, NRAV,
HSPE1, PER3, ASPNAT, ENSG00000282206, PIGC, ENSG00000224032, CRY1, NDUFB6, KNL1, GRM1, CATSPERG, TIFA, SEC61A1, FN3K, GFI1, SLC28A1, AL049612.1, COPB1, AC017002.1, WASHC2C, RNA5SP21, AF111167.1, AASS, ENSG00000267561, CPSF1,
ENSG00000276805, ERC1, LINC02777, MYC, C6orf89, ENSG00000220347, ATG13, PMS2CL, SLC25A45, ARPP19, LINC00652, SLC33A1, AC211476.2, GHDC, ST13, ENSG00000215790, PON2, LZIC, PIGW, TXNL1, ZCCHC14, PTAR1, AC233992.1, PPIL6, TRIT1,
ALKAL1, C5orf34, AL023803.3, POLR1C, RING1, CEP295, ENSG00000283352, GPR35, PGRMC2, TP53INP2, CYFIP1, SMARCAD1, NTRK1, APOLD1, BCL2L2-PABPN1, DNAAF5, CLK4, ELOVL6, RPS17, ISOC1, ENSG00000273047, ATP6V1H, MRPL20-AS1, TXLNG, CCZ1P1,
MAEA, ZHX1, TCP11L1, CMBL, ZKSCAN1, Z82244.2, GAB2, MYO9B, CCDC107, AC007493.2, SRPK1, AC013394.1, IARS1, CTTNBP2NL, ITGB1, SPATA20, FRMD3-AS1, ZNF14, POP7, PIMREG, NDUFAF6, PAQR4, SLC35F5, TMEM198, PPM1D,
INO80C, ZYG11A, PRTG, TMX3, HNRNPU, DLC1, RTF1, CENPN, CCPG1, LINC03100, TPD52L2, RAB5B, ENSG00000232104, ENSG00000279827, RAB8A, H1-0, ENSG00000260213, CAMTA1, CCDC13, MRPL51, CORO7, ATRX, ENSG00000249085, SLC25A20, GDPGP1,
ENSG00000278957, PDXK, RIMKLB, ZNF460, MTIF3, TTC23L, ZNF821, UBA6, FBXW11, POU6F2, HIST1H3C, MTHFR, UGGT2, C2CD3, BBLN, KLHL11, CRY2, CLUL1, ANKRD28, LINC02029, MAP3K4, UTP3, NIBAN3, DGKE, SACS,
EIF3M, ZNF28, LINC01089, CFAP418, RPAIN, ERVK3-1, DRC4, GGT1, TMEM65, HOXB2, PAH, FPGS, ENSG00000273084, IMPDH2, PSMA1, ENSG00000115239, ARF6, BLTP2, GTF3A, UBA3, IPO8, SYP, EBAG9, RASSF1, ENSG00000244879,
TTC19, NAPA, KRAS, TMEM131, TERLR1, SRRM1, ENSG00000279283, TRPM4, SYMPK, SNRPA1-DT, FUBP3, KCNC3, CD24, GPATCH3, JMJD6, HJURP, RN7SL160P, PHPT1, TVP23C-CDRT4, GSTM4, SNX5, GGCTP1, SNHG1, AC010654.1, AC008443.4,
SSBP4, RPRD1A, ASL, HAUS5-DT, TSFM, ENSG00000234688, ATP8B3, ENSG00000164053, WDR7, AL691432.2, YBX3, GNPAT, RSRC1, SPMAP2L, STAG1-DT, RPL37, ZNF408, POLG, ARB2A, AP000692.2, COXFA4, MRPL27, ARHGAP31-AS1, CROCCP4, CRISP2,
PTRHD1, RAB2A, SLC1A5, ALCAM, HAGH, ICE1, NDUFA9, ATPSCKMT, VGF, STIP1, PYGL, AL139384.2, NPM3, NEU4, ENSG00000255513, CACTIN, GRAMD2B, STARD6, FNDC3A, GADD45A, DDX23, SNX11, MAPK12, PIP4K2B, ENSG00000233483,
RSL1D1, TMED8, HCN3, CISD3, MCOLN1, NAGPA, SWT1, CAPN15, SFT2D2, TSHZ1, TMEM11-DT, EXTL2, ARHGEF37, IARS2, MALAT1, AC005332.4, IDH3G, HSPA4, USP25, MISFA, XRN2, AUP1, OSGIN1, ENSG00000258101, PMS2,
ACOT13, ACVR1C, COMMD6, TBC1D31, ARMC10, SSR4, BUB3, TGFBR3, WWP2, SH3PXD2B, AL451085.1, NT5C3A, ZNF684, ARMC6, ZNF616, LINC02453, PIGN, NCAPD2, CCDC186, SART3, RPL27, MROH8, ZNG1B, SNORD104, NXT1,
DSP-AS1, RALY, PCF11, TMEM18-DT, BRK1, UBA6-DT, ENSG00000269038, RPL28, SERINC1, ESRRB, PKN2, TENT5A, AC009812.1, GTF2H3, KIAA0232, ITGA9-AS1, C9, ZFYVE19, ZNF764, ENSG00000260352, YARS1, CAPZB, LINC01003, FUS, PHLPP2,
RARRES2, JTB-DT, LINC00240, MFN1, ENSG00000263212, FAM114A2, CCDC82, AZIN2, ZNF281, ZBED11, DUSP15, NDRG2, LOC124902280, ZDHHC17, ARPC5L, CIDEB, SCFD1, CHERP, AC123768.2, ENSG00000251685, SDK1, ABCA17P, DMXL1, BSX, VDR,
H2BC8, AC012313.9, SNX10-AS1, LARGE1-AS1, PRDX3, SYN1, NCLN, ERO1B, ATF4, FTSJ1, ENSG00000269307, CNIH3, CSE1L-DT, CD274, LOC124903931, ARAP1, HSD17B7, MIR3936HG, ZNF7, AL359711.2, SAFB2, FEM1A, PPWD1, PPP3CB, USP39,
DHRS4L2, CRYZL2P-SEC16B, ZMAT3, CASKIN2, RASAL3, RNVU1-15, OTX1, CHURC1, ADISSP, RAB4A, COXFA4L3, GIRGL, CNIH1, BCLAF1, ABHD15, GNAI1, ZNF564, SETD4, ZNF451, AC118755.2, PUF60, PHF6, LINC02762, C2orf72, COX7A2,
DHRS2, ENSG00000276386, PSMB10, PRR15, ENSG00000273341, DDX49, B9D1, FOXA3, LOC100996660, LINC02018, ADAT1, TMEM253, C3orf52, MCM6, SLC35G1, ENSG00000255145, NLRC5, ENSG00000246889, LRP10, ZC3H12A, DNAH2, TSNAX-DT, SLC25A37, LOC127814295, TBC1D8,
PRICKLE3, PCBD2, KPNB1, PELATON, NDUFS2, EIF1AD, TTC8, DNAJC17, BRCC3, CCZ1, GATAD2A, ENSG00000273269, GRPEL2, WDFY1, GIN1, DMAP1, AC087239.1, AC092142.2, PHF1, NAE1, LINC01101, ENSG00000259363, PKP4, PFAS, KATNA1,
EFTUD2, ENSG00000188223, EMD, USP7, VRTN, DEGS1, MRRF, PGBD2, SCOC, RNF213, AMIGO1, AP3D1, METTL9, TPD52L1, IK, AC091133.3, UGT2A3, DNA2, AC137590.2, NFIB, PODXL2, ABCB6, LOC124903852, TMEM161B-DT, ZNHIT2,
ENSG00000255517, TUBGCP6, CDC37L1, LOC101927344, DCK, BRF2, RCAN1, DBP, EPHX4, TLN1, LINC01409, LCLAT1, CAT, YWHAG, CHORDC1, THAP5, AC009403.2, CCNK, CHD9, EXOSC3, QPCTL, FER1L4, BAIAP2-DT, ENSG00000228288, ADAT2,
GRIN1, C1GALT1, SLC9A2, AFG2B, RBM15, PPP2CB, TLL2, TMEM69, FSCN1, SLC39A6, DNAJC11, COX7A2L, ENSG00000258504, UCK1, STX4, TERF2, MRPS30, SMPD4, VTI1A, LOC101929408, ETF1, MCPH1, PURPL, FBXO3, HRK,
FBXO6, ENSG00000144785, SMURF2, RNFT1, TMPO, ENSG00000206120, CFLAR, PTK7, STOM, IFNGR1, ZFY, ADRA2C, LRR1, TMEM120A, RNF139, DCLRE1C, HSPA5-DT, SLC12A7, PREB, SEC13, MIR4519, PPP1R9A, SUFU, MDGA1, CALD1,
CIAO3, GPRC5B, MAF1, OAF, UBASH3B, TMX2, TNKS, MIR3912, ESRP1, RDH14, H2AC17, HIC1, ENSG00000261071, AL356740.3, TRMT112, RFT1, CNPPD1, MRPL44, UCKL1, RIC8A, NBR1, PIEZO2, FAM156A, RPUSD3, KCNF1,
DNAJC25, ENSG00000203761, CACNB3, RPL26L1, THUMPD3, JPT2, RNASEH1-DT, RABGEF1, IL10RB, PSMG1, MTX1, CFL2, DAZAP1, OXCT2P1, PTS, HADHA, PPP2R5D, PPIP5K2, AC145207.7, LIMS1, IFT74, CYB561, PLEKHG3, LYPLA1, SC5D,
JKAMP, FAM234A, RIMS1, OTUD6B-AS1, ODR4, FITM2, TRIM2, STX18-AS1, ZNF619, PEDS1, OTUD3, ENSG00000238123, GCOM1, PLOD2, ENSG00000268750, PTCH2, TLCD1, ATP8B1-AS1, ASNSD1, TBL2, BUB1B, RPL35, ENSG00000144455, MRPL1, LMAN2,
PREP, TPI1P2, RNMT, ACACA, DRAM1, RBM19, POLE3, ZMYND11, MORC3, MINDY2-DT, DNAH14, PTBP1, PYGB, ZFP62, PTGR3, RUFY1, RMDN3, PRICKLE1, ENSG00000280194, SAR1A, VWA8-AS1, MMAB, ENSG00000279048, CKS1B, SSUH2,
BAG5, ENSG00000250222, PIP4K2C, AC093620.1, IL5, CREBRF, TAF9, CCNE2, AC073046.1, BANF1, LSM7, CTDSPL2, DTWD1, YPEL1, RPLP2, GANAB, MOB4, SIAH1, PLXDC1, GSDME, ARID3B, CIBAR1, PTGES3, AL138895.1, AC092368.3,
MED20, SNORD42B, CIB2, ENSG00000280129, PALM, UBOX5, PRDM4, TRUB1, AC011450.1, SCO2, ENSG00000283299, POLE4, TSPAN10, PRORP, MECR, VPS13D, F8, GGCT, CEP97, POMT2, NMBR, GNAI2, GYS1, PSME3, LATS1,
TMEM98, BIRC3, ENSG00000277986, ECH1, EIF3G, ZFP69, TUBGCP5, NOM1, DHDDS, PLEKHJ1, VPS18, ENSG00000230021, NBAS, GRK3-AS1, AC019131.1, AC008543.5, PEX11B, CNN2, ENSG00000258982, XPA, ENSG00000198211, NIPSNAP1, ENSG00000111850, LINC01191, ENSG00000272662,
PPFIA1, SDHA, RHOA, FAAH, DUS1L, PDZD7, PRKCZ, FOXK2, PIK3AP1, BAG2, COG5, ENSG00000188002, GABARAPL2, LRIG2-DT, TANGO2, MARCHF6-DT, ZNF213-AS1, SLC27A4, IFFO2, TLE5, SMAD5, MAP4, TMEM128, CNTNAP1, DYNC1LI1,
ENSG00000236347, ENSG00000280607, ZBTB22, CD63, TEP1, AMBP, LINC00910, GFI1B, PDE2A-AS1, TRIM24, RNVU1-4, BET1, PARP16, UTP11, NUP155, ENSG00000256377, MED30, ENSG00000243024, AL356309.1, GSTK1, EMC9, NOP10, BORCS5, ENSG00000270024, AC007834.1,
TLCD3A, LARP1, ROM1, URB1, TRIP13, INTS13, STAG3L3, CMTR2, TAOK3, EEF1AKMT3, DESI2, ZNF282, ZSCAN25, CDK6-AS1, IFNAR1, DOLK, C1orf53, S100A2, MST1, SLC9D1, IQCN, QSER1, ENSG00000276185, OSGEPL1-AS1, RBM15B,
NFAT5, GGPS1, AHCY, ENSG00000235354, AC092944.1, RPL23A, RWDD1, NYAP1, WASHC2FP, ADAMTS17, RABGAP1, ACADVL, LARP4, ENSG00000237380, CCDC28A, MSL2, FAM117B, ASB6, AC008734.2, SNHG21, SQOR, EIPR1, AMMECR1L, PSMF1, WDR27,
ENSG00000270344, TMX4, ENSG00000279879, AZI2, UBE3C, MIS18BP1, CTSH, AMACR, FBXO15, MTCP1, TTR, ENSG00000226355, HSPB9, PIGX, MIEN1, WASH3P, STK32C, MLXIPL, FAM111B, TPRG1L, RNF103-CHMP3, NEO1, SLC38A7, MTMR2, AHSA1,
WNK2, AC026191.1, SMAD3, NXPH4, DOCK4, RSF1, ARPC1A, UBE3A, DGCR6L, URI1, NDUFS1, SORT1, ZNF30, ZNF551, ADHFE1, NAMPT, LMAN1, PEPD, GNAS, HLA-F-AS1, CNTNAP2, ELOA, TCEANC2, ENSG00000267416, ERMARD,
HCG20, RADX, CYB561A3, SPA17, KCTD17, ENSG00000278966, DSP, IL1R1, ORC5, SLC25A5-AS1, ZNF678, DIRC3, ZNF8-ERVK3-1, AP006287.2, CASD1, HNRNPA3, UNC13A, SYT14, NREP, AL008718.2, VSIR, SUCLA2-AS1, MAPK10, PLIN2, THAP11,
EED, MON1A, TATDN3, MAD2L2, LSP1P4, PPP1R3D, ATXN1L, ZNF143, TTLL4, OAZ3, RBBP4, FAM13A, MAP3K2, NPRL3, EZR, LNC-LBCS, LINC02889, ATP10D, ANKRD23, ANKHD1, COP1, GPR158, FBXO46, SYAP1, GLRX,
TWSG1, OTUD4, LOC124902453, BRAF, MIR9-3HG, MAPK8IP2, SEPHS1, EMG1-1, PAIP1, SGSH, NMD3, SOX9-AS1, MRPL12, VLDLR, ZNF746, NAB1, ABCC6P2, H4C16, SLC18B1, SCAMP3, MIR3142HG, ATP23, RAB25, ARHGEF7, ENSG00000240063,
PPID, ARRB1, ENSG00000231187, ENSG00000272282, AGT, ZWILCH, OSBPL10, TACC2, TSR3, VPS11, IDH3B, ZNF202, TNFSF4, LDAH, ENSG00000170089, RBM12B-DT, KBTBD3, NPPB, HEBP2, TMEM191C, VMA22, IKZF3, KDM2A, HSD11B1L, SLC71A1,
CLASRP, ANKS4B, ENSG00000244560, AC068205.2, GRB14, XKR9, H3-3B, AHSG, FBXO48, ISM1, MRPS2, ABCB10, LOC100130612, EMC8, RPL9, NEK5, GTPBP4, CCDC192, COL1A1, AC004233.2, ZNF397, SERTAD2, ADGRG6, SEPTIN2, CCDC106,
DNM1L, DPF2, ENSG00000271853, ITGA2, NALF2, SACK1D, AGFG2, PREPL, SNED1, DGAT1, CDR2, BACC1, SHCBP1, NOMO3, ENSG00000227482, SRGAP1, TRAM1, SMC5, RASGRP3, MOGAT1, ENSG00000215878, CASTOR2, RNF6, TMEM94, ENSG00000282836,
ENSG00000260657, THUMPD3-AS1, CCDC7, ENSG00000272657, KHDRBS3, ARMH3, ATP1A1, ENSG00000231294, NECAP2, HDAC4-AS1, TUBG1, JOSD1, LINC01145, APC, COQ10A, ENSG00000152926, ENSG00000270876, SRPK2, MLF1-DT, ARSG, CDC42EP2, GRK4, EGR1, METTL3, PPAT,
SLF2, ENSG00000230647, SLC39A11, DRG2, HOXC6, HROB, CEP76, BZW1-AS1, YLPM1, RTN4, IFT81, CDNF, MRPL39, MX1, ZNF572, ECPAS, ZNF658, EIF3A, ENSG00000235042, ENSG00000267653, PMPCB, GET4, SNORD95, PAPSS1, ENSG00000240429,
FRA10AC1, IDS, LDHD, RBBP5, MAP2K7, ENSG00000260281, MIGA1, USH2A, AL034428.1, IFT52, RTEL1, MIR7-3, FBXL12, GLUD1, ADNP, AP3S1, TMED3, C5orf22, AMZ2P1, AC026202.2, PRNP, PDLIM1, KLHDC3, DUT-AS1, FOSL1,
TMEM217, MATN1-AS1, COX15, DEPDC1, ENSG00000257327, KCNH1, PTPN23, LMLN, NMNAT1, ENSG00000253320, RMDN2, SLC27A5, BTBD9, MASP1, ZBTB34, AP000640.1, RAD50, ENSG00000260338, TOB1, ENSG00000225205, C6orf136, NEK8, MVB12A, UBIAD1, TZMP1,
ZHX3, SLC30A7, ENSG00000224441, FBLN7, CPEB3, AC100791.1, ENSG00000257921, TMEM102, PGAP1, OCRL, RNASEH2B, GTF3C3, CCDC90B, USP27X-DT, RP9, ENSG00000279075, SSR3, TBL3, AXIN2, AGFG1, RNF5, ZFAS1, SLC60A2, SNORD43, LINC02525,
MZT1, PRKCZ-DT, ENSG00000225264, GMFB, DENND10, SLC38A4, LDLRAD3, REXO4, ANKRD24, TAS1R1, PFN1, ENSG00000281741, SLC25A32, DDX19A, FBXO30, PDXDC1, DZIP1, UBE2D4, ARHGDIA, HIBCH, NOP58, NR2E1, SNORD25, BRSK2, UBQLN1-AS1,
HIPK3, RNF141, ZNF367, ENSG00000257896, H2BC12, COLEC11, CS, RBM45, CCDC22, THOC5, STT3A-AS1, METTL2A, ARMC2, GOLGA1, KAZALD1, METTL4, ARL1, MRPL48, ZDHHC23, STIL, LOC124901355, RBM34, MRPL14, ENSG00000259353, AL163953.1,
NDFIP2-AS1, ZNF669, LINC01359, MXD3, UTS2B, ZNF136, ENSG00000261717, SYNGR4, ENSG00000105889, MTNAP1, LINC01607, CNNM4, MRPS25, ENOPH1, ZIM2, MIR4458HG, ESAM-AS1, NAT9, MAPK6-DT, CLCN7, CNOT4, NSUN5, PDCD6IP, ANKRD26, HMGN4,
ATP5MK, PNRC1, SLC44A3-AS1, TBCEL, ZNF584, ZCCHC18, RBM17, CCNB1, PNRC1-DT, ENSG00000258384, BCL2L1, PHF7, SVBP, DHX35, RMND5B, LBHD1, NECTIN2, C6orf47, KCTD21-AS1, ITCH, SCARNA2, AC020910.5, SPRY2, GOLGA7B-DT, MISO1,
MYADM, TXNDC16, HS1BP3, RPF2, MCM10, MPI, LINC01249, LEF1-AS1, MLNR, C19orf38, LCMT1, SKA1, PCYT2, RAE1, FAM120B, GPSM2, PPP2R5B, USP19, ESPL1, MEI1, RAD1, ENSG00000264148, WHR1, ENSG00000233825, IGF2,
ABCA15P, GDNF, NEIL2, USP13, POLDIP3, CIPC, GPAT4, AL121906.1, MRPL52, HTR7P1, ENSG00000223635, RPS27A, ENSG00000283196, CCDC66, PAN2, ASB13, IRAK1, TRIM62, CD164, CSNK1G1, RPL10P2, ENSG00000236773, SMARCC2, ENSG00000245322, ANLN,
PI4KB, DNLZ, NEK4, YTHDC1, POLD2, RPL23AP79, TBC1D4, NEURL1B, ENSG00000228175, MLXIP, ZNF385B, MIR3188, RCOR3, NDUFS4, RAB2B, PARS2, SCN4B, ZNF443, KBTBD6-DT, PNPLA7, ENSG00000247735, TDRP, ENSG00000232909, ACVR2B, EPM2A,
RPL13A, NOL10, CCAR2, MDP1, DIDO1, SPRTN, TPRKB, TACC3, SETD9, RN7SK, MED19, SIPA1L1, IL20RA, MAP3K12, C19orf73, MON2-AS1, POM121C, AFG3L2, TXNDC11, ZBED4, MICOS10, CNPY4, SEPSECS, ETFB, IER5,
AL353771.1, RNF19B, PROCA1, UQCC2, TOR1AIP1, SIX2, ELOB, PRKCG, USP34, LINC00467, EEFSEC, NSD3, LUC7L, LDAF1, ENSG00000151067, MBTPS2, NDE1, SCRT1, EFL1, KDM5B, ENSG00000270982, LEMD2, KDM4C, LPCAT2, UCHL5,
PTGES2, SMUG1, ATAD5, DVL3, VPS8, NLRC4, TTC23, ENSG00000258655, DHODH, AL139412.1, GTF3C2, MAGOH, GPER1, SNRPD3, CYREN, ZNF200, BTBD2, GTF3C6, ENSG00000249740, NEMP1, SIL1, UQCR10, TUBB3, SS18L1, ZNF529-AS1,
ATP5F1C, TMEM42, SCAI, C10orf88B, KIAA1614, BLOC1S5-TXNDC5, ENSG00000282995, RPLP1, GALE, RNU6-433P, CCDC86, NABP2, TAF7, LHFPL5, CXCL12, ENSG00000259522, ARRB2, OLFM1, CCDC117, NACC2, LINC01547, UBE2M, PSMC3IP, FLAD1, MIR4470,
AP1B1, FASTKD1, VPS51P5, ZNF845, CLCC1, RSPH3, PINX1, PIWIL4, ZC3H12C, DLK1, AKAP11, FAM78A, NCAPH2, AC009309.1, NRL, ABHD14A, ATP10B, PRPF6, AEBP2, ENSG00000242073, PRND, SYNRG, PSME4, ENSG00000263934, ATXN3,
MUL1, ACAP2, NUP54, LINC01778, WNT5B, ZBTB1, PTGES3L, ALG5, ENSG00000237786, TRA2B, PKMYT1, SBDSP1, CERS5, ZBTB45, AC116025.2, IER3IP1, DPY30, CFAP58-DT, ENSG00000239445, PIM1, SMIM19, MIR152, CASP8AP2, MIR5093, AC005696.1,
SSB, RPS9, IRF2-DT, PTGR2, PRPF39-DT, CYP2E1, LSM5, ENSG00000224988, PAFAH2, HEATR6, CLN6, IFT80, HMGB2, GNE, TMEM39A, TMEM181, HSD11B2, C7orf25, VWC2L, NFKBIZ, PRLR, FTCD, ENSG00000224647, PIGBOS1, SLC25A12,
MTPAP, ENSG00000247199, SLC26A2, CCDC43, PCCA, MRPS21, GRINA, TMED10, MEIS1, NR1D1, ATP5MF, RAB21, UFL1, UQCC6, ENSG00000276087, POGK, ZNF516-AS1, TFAM, SFT2D3, PANK4, AC131235.3, INSR, ST3GAL6, LHPP, ENSG00000248925,
MFAP3, ENSG00000277072, ABRAXAS2, TMEM209, LTA4H, GON7, AP1S3, ZCCHC7, GTF3C5, TTC27, ENSG00000267570, MCEE, SEC23IP, TPRXL, RORC, MPHOSPH8, GALT, BRCA1
